Organism: Homo sapiens
Source: Harmonizome dataset Reactome Pathways 2014
Set type: pathway

Genes (29):
- ABL1 (ABL proto-oncogene 1, non-receptor tyrosine kinase)
- BNIP2 (BCL2 interacting protein 2)
- BOC (BOC cell adhesion associated, oncogene regulated)
- CDC42 (cell division cycle 42)
- CDH15 (cadherin 15)
- CDH2 (cadherin 2)
- CDH4 (cadherin 4)
- CDON (cell adhesion associated, oncogene regulated)
- CTNNA1 (catenin alpha 1)
- CTNNA2 (catenin alpha 2)
- CTNNB1 (catenin beta 1)
- MAP2K6 (mitogen-activated protein kinase kinase 6)
- MAPK11 (mitogen-activated protein kinase 11)
- MAPK12 (mitogen-activated protein kinase 12)
- MAPK14 (mitogen-activated protein kinase 14)
- MEF2A (myocyte enhancer factor 2A)
- MEF2B (myocyte enhancer factor 2B)
- MEF2C (myocyte enhancer factor 2C)
- MEF2D (myocyte enhancer factor 2D)
- MYF5 (myogenic factor 5)
- MYF6 (myogenic factor 6)
- MYOD1 (myogenic differentiation 1)
- MYOG (myogenin)
- NEO1 (neogenin 1)
- NTN3 (netrin 3)
- SPAG9 (sperm associated antigen 9)
- TCF12 (transcription factor 12)
- TCF3 (transcription factor 3)
- TCF4 (transcription factor 4)

Set: CDO in myogenesis
Link: http://www.reactome.org/PathwayBrowser/#/R-HSA-375170
